Abnormal Developmental Patterning MP:0002084
Mus musculus, Enrichr library MGI Mammalian Phenotype Level 4 2024

Set type: genes associated with a phenotype
Resource: http://www.informatics.jax.org/

Genes (90):
Akap17a Alg13 Amot Apc Atad3a Atrx Axin1 Bard1 Bcor Borcs6 Bptf Brca1 Brca2 C2cd3 Cep120 Chd1 Cripto Ctnnb1 Cul4b Dync2li1 Epb41l5 Ext1 Fgf8 Fgfr1 Fgfr2
Fktn Fn1 Foxa2 Foxd3 Foxf1 Furin Fuz Gata4 Gdf3 Gli2 Hif1a Hira Hnf1b Hsp90b1 Htt Hus1 Huwe1 Ift56 Kdm5c Kdm6a Kif3a Lefty2 Lmx1b Mapk1 Mllt3
Mtor Nckap1 Nf2 Nodal Nr6a1 Nsd1 Numb Otx2 Paxip1 Pbx1 Pdpk1 Pitx2 Pkn2 Poglut1 Ppp1r8 Prickle1 Prkar1a Pten Ptk2 Qki Rad50 Rad51d Rasa1 Rbbp7 Rbl2
Rbm3 Sall4 Smad2 Smo Sufu Supt20 Suz12 Tfap2c Trim33 Tsix Usp39 Utp3 Wls Xrcc2 Zbtb17
